M16.57 B cells
Homo sapiens, BloodGen3 blood transcription modules

Module aggregate: A5
Method: co-expression across 16 blood transcriptome conditions

Genes (38):
CCDC24, CCN2, CLIP3, CLMB, DNASE1L3, DPPA4, FAM167A, FCGR2B, GEMIN5, ISOC2, KCNH8, KDM4C, LOC346887, HS.163084, HS.540401, HS.568676, HS.570308, MGC27345, MOB3B, MTA3, PDE7B, PLEKHG1, PMEPA1, RCCD1, SIRT5, SLC17A9, SLC25A17, SNX22,
SPRY1, SPRY2, TASP1, TTC21A, TUBB6, UST, VPREB1, ZDHHC23, ZHX3, ZNF202
